Organism: Homo sapiens
Source: Harmonizome dataset GeneRIF Biological Term Annotations
Set type: biological term
Association: gene-biological term associations from literature-supported statements describing functions of genes
Measurement: association by literature curation

Genes (14):
GPC1 FGF2 MSX2 KRAS JUN IGF1R FGFR3 FGFR1 IL11 RBP4 CRYBA1 GPC3 TWIST1 FGFR2

Gene list: suture
